mitochondrion (part 1 of 6)
Mus musculus, Gene Ontology annotations

A semiautonomous, self replicating organelle that occurs in varying numbers, shapes, and sizes in the cytoplasm of virtually all eukaryotic cells. It is notably the site of tissue respiration.

Identifier: GO:0005739
Synonyms: mitochondria
Parent terms: is a intracellular membrane-bounded organelle; part of cytoplasm
Child terms with annotated genes: mitochondrial envelope (895); mitochondrial matrix (446); mitochondrial protein-containing complex (185)
Aspect: cellular component
Evidence codes: EXP inferred from experiment; HDA high-throughput direct assay; IBA biological aspect of ancestor; IC inferred by curator; IDA direct assay; IEA electronic annotation; IMP mutant phenotype; ISA sequence alignment; ISO sequence orthology; ISS sequence or structural similarity; NAS non-traceable author statement; TAS traceable author statement

Genes annotated directly (1373):
- Grsf1: located in, HDA PMID:18614015; ISO
- Mpv17: is active in, IBA | located in, IMP PMID:16582910; HDA PMID:18614015; ISO; IEA
- Phyh: located in, HDA PMID:18614015
- Tdh: located in, HDA PMID:18614015; ISS; IEA
- Glod4: located in, HDA PMID:18614015; IEA
- Dmgdh: is active in, IBA | located in, HDA (part of heart) PMID:14651853; HDA (part of liver) PMID:14651853; HDA (part of brain) PMID:14651853; HDA (part of metanephros) PMID:14651853; 3 more
- Gapdh: located in, HDA (part of heart) PMID:14651853; HDA (part of liver) PMID:14651853; HDA (part of brain) PMID:14651853; HDA (part of metanephros) PMID:14651853
- Hagh: is active in, IBA | located in, HDA PMID:18614015
- Acaa1b: located in, HDA PMID:18614015
- Src: located in, IDA PMID:12615910; IEA; ISO
- Acadl: is active in, IBA | located in, HDA (part of heart) PMID:14651853; HDA (part of liver) PMID:14651853; HDA (part of brain) PMID:14651853; HDA (part of metanephros) PMID:14651853; 2 more
- Mtx1: located in, HDA (part of liver) PMID:14651853; HDA (part of brain) PMID:14651853; HDA (part of metanephros) PMID:14651853; HDA PMID:18614015; 1 more
- Cox7a1: located in, HDA (part of heart) PMID:14651853; HDA (part of liver) PMID:14651853; HDA (part of brain) PMID:14651853; HDA (part of metanephros) PMID:14651853; 1 more
- Myl10: is active in, IBA | located in, HDA PMID:18614015; ISO
- Oma1 (OMA1 zinc metallopeptidase): located in, HDA PMID:18614015; IDA (part of fibroblast) PMID:20038678
- Abcc9: is active in, IDA PMID:19797704; IMP PMID:19797704; IMP PMID:20935152; IMP PMID:24648545
- Abcb7: located in, HDA (part of heart) PMID:14651853; HDA (part of liver) PMID:14651853; HDA (part of brain) PMID:14651853; HDA (part of metanephros) PMID:14651853; 2 more
- Coq4: is active in, IBA | located in, HDA PMID:18614015; IEA; ISO
- Gadd45gip1: is active in, IBA | located in, HDA PMID:18614015; ISS; IEA; ISO
- Mettl17: located in, HDA PMID:18614015
- Acadsb: is active in, IBA | located in, HDA (part of heart) PMID:14651853; HDA (part of liver) PMID:14651853; HDA (part of brain) PMID:14651853; HDA (part of metanephros) PMID:14651853; 3 more
- Ybey: located in, HDA PMID:18614015
- Adhfe1: is active in, IBA | located in, IDA PMID:17559793; IEA
- Rai14: located in, HDA (part of heart) PMID:14651853; HDA (part of liver) PMID:14651853; HDA (part of brain) PMID:14651853; HDA (part of metanephros) PMID:14651853
- Ptges2: is active in, IBA | located in, HDA PMID:18614015; IEA; ISO
- Fmc1: is active in, IBA | located in, HDA PMID:18614015; ISS; IEA; ISO
- Dusp26: located in, HDA PMID:18614015
- Mtarc2: located in, HDA (part of heart) PMID:14651853; HDA (part of liver) PMID:14651853; HDA (part of brain) PMID:14651853; HDA (part of metanephros) PMID:14651853; 5 more
- Txnrd2: is active in, IBA | located in, IDA PMID:10721726; IDA (part of brain) PMID:18775783; IEA; ISO
- Abcb6: located in, HDA PMID:18614015; ISS; IEA; ISO
- Slc25a14: located in, IDA PMID:11701769; HDA (part of liver) PMID:14651853; HDA (part of brain) PMID:14651853; HDA (part of metanephros) PMID:14651853; 2 more
- Ndufb5: located in, HDA (part of heart) PMID:14651853; HDA (part of liver) PMID:14651853; HDA (part of brain) PMID:14651853; HDA (part of metanephros) PMID:14651853; 3 more
- Mars1: located in, HDA PMID:18614015
- Prdx4: located in, HDA (part of heart) PMID:14651853; HDA (part of liver) PMID:14651853; HDA (part of brain) PMID:14651853; HDA (part of metanephros) PMID:14651853
- Dnaja3 (DnaJ heat shock protein family (Hsp40) member A3): is active in, IBA | located in, IDA PMID:11116152; IMP PMID:14993262; IDA PMID:16327803; HDA PMID:18614015; 2 more
- S100a1: is active in, IDA PMID:17438143 | located in, IEA
- Mrps18a (mitochondrial ribosomal protein S18A): located in, HDA PMID:18614015; ISS; IEA; ISO
- Mtg2: is active in, IBA | located in, HDA PMID:18614015; IEA; ISO
- Smim26: located in, HDA PMID:18614015; ISO
- mt-Ts1: located in, TAS PMID:7332926
- Ckmt2: is active in, IBA | located in, HDA PMID:18614015
- Ndufa12: located in, HDA (part of liver) PMID:14651853; HDA (part of brain) PMID:14651853; HDA (part of metanephros) PMID:14651853; IDA PMID:14651853; 3 more
- Spr: located in, HDA PMID:18614015
- Pkm: located in, HDA (part of heart) PMID:14651853; HDA (part of liver) PMID:14651853; HDA (part of brain) PMID:14651853; HDA (part of metanephros) PMID:14651853
- Ndufa6: located in, HDA (part of heart) PMID:14651853; HDA (part of liver) PMID:14651853; HDA (part of brain) PMID:14651853; HDA (part of metanephros) PMID:14651853; 1 more
- Cyp24a1: located in, HDA (part of liver) PMID:14651853; HDA (part of brain) PMID:14651853; HDA (part of metanephros) PMID:14651853; HDA PMID:18614015; 2 more
- Cyp11a1 (cytochrome P450, family 11, subfamily a, polypeptide 1): located in, HDA (part of heart) PMID:14651853; HDA (part of liver) PMID:14651853; HDA (part of brain) PMID:14651853; HDA (part of metanephros) PMID:14651853; 3 more
- Pif1: located in, IMP PMID:23275553; IEA
- Lars2: is active in, IBA | located in, HDA (part of liver) PMID:14651853; HDA (part of brain) PMID:14651853; HDA (part of metanephros) PMID:14651853; HDA PMID:18614015
- Mrps34: located in, HDA PMID:18614015; IDA PMID:25816300; IEA; ISO
- Cavin1: located in, IEA; ISO; ISS PMID:15242332
- Ubqln5: located in, HDA (part of heart) PMID:14651853; HDA (part of liver) PMID:14651853; HDA (part of brain) PMID:14651853; HDA (part of metanephros) PMID:14651853
- Msrb2: located in, IDA PMID:14699060; HDA PMID:18614015; IEA; ISO
- Mrpl38: located in, HDA PMID:18614015; ISS; IEA; ISO
- Prdx6b (peroxiredoxin 6B): located in, HDA PMID:18614015
- Hsd3b5: located in, HDA PMID:18614015
- Cyp27a1 (cytochrome P450, family 27, subfamily a, polypeptide 1): is active in, IBA | located in, HDA (part of heart) PMID:14651853; HDA (part of liver) PMID:14651853; HDA (part of brain) PMID:14651853; HDA (part of metanephros) PMID:14651853; 1 more
- Bola1: is active in, IBA | located in, HDA PMID:18614015; ISS; IEA; ISO
- Ogg1: located in, IMP PMID:11454679; HDA PMID:14651853; HDA PMID:18614015; IEA
- Dglucy: located in, HDA PMID:18614015
- Armcx6: is active in, IBA | located in, EXP PMID:22569362; IEA
- Gcsh: is active in, IBA | located in, HDA PMID:18614015; ISS; IEA; ISO
- Csl (citrate synthase like): located in, HDA PMID:18614015; ISO
- Mrpl15: located in, HDA (part of heart) PMID:14651853; HDA (part of liver) PMID:14651853; HDA (part of brain) PMID:14651853; HDA (part of metanephros) PMID:14651853; 4 more
- Atad1 (ATPase family, AAA domain containing 1): located in, HDA PMID:18614015
- Hmga1: is active in, IDA PMID:15893306
- Spata19: located in, EXP PMID:15139970; IEA; ISO
- Dlat: is active in, IBA | located in, HDA (part of heart) PMID:14651853; HDA (part of liver) PMID:14651853; HDA (part of brain) PMID:14651853; HDA (part of metanephros) PMID:14651853; 3 more
- Apool: located in, HDA (part of heart) PMID:14651853; HDA (part of liver) PMID:14651853; HDA (part of brain) PMID:14651853; HDA (part of metanephros) PMID:14651853; 3 more
- Galc (galactosylceramidase): located in, HDA PMID:18614015
- Timm44: located in, HDA (part of heart) PMID:14651853; HDA (part of liver) PMID:14651853; HDA (part of brain) PMID:14651853; HDA (part of metanephros) PMID:14651853; 3 more
- Hspa9: is active in, IBA | located in, IDA PMID:12931191; HDA (part of heart) PMID:14651853; HDA (part of liver) PMID:14651853; HDA (part of brain) PMID:14651853; 6 more
- Vars1: located in, HDA (part of heart) PMID:14651853; HDA (part of liver) PMID:14651853; HDA (part of brain) PMID:14651853; HDA (part of metanephros) PMID:14651853
- Bco2: is active in, IBA | located in, IDA PMID:21106934; IEA
- Tomm40: located in, IDA (part of hepatocyte) PMID:12931191; HDA (part of liver) PMID:14651853; HDA (part of brain) PMID:14651853; HDA (part of metanephros) PMID:14651853; 3 more
- Oxld1: located in, HDA PMID:18614015
- Ireb2: located in, HDA PMID:18614015
- Camk2a: located in, IDA (part of heart) PMID:23051746
- Mcu (mitochondrial calcium uniporter): located in, HDA PMID:18614015; IEA; ISO
- Etfa: is active in, IBA | located in, HDA (part of heart) PMID:14651853; HDA (part of liver) PMID:14651853; HDA (part of brain) PMID:14651853; HDA (part of metanephros) PMID:14651853; 3 more
- Mapk9: located in, IDA (part of heart) PMID:11884367
- Ppp1cc: located in, IDA PMID:12931191; IEA; ISO
- Exog: located in, HDA PMID:18614015; IEA; ISO
- Micu2: located in, HDA PMID:18614015; IMP PMID:23409044; IEA; ISO
- Gfm1: is active in, IBA | located in, HDA (part of heart) PMID:14651853; HDA (part of liver) PMID:14651853; HDA (part of brain) PMID:14651853; HDA (part of metanephros) PMID:14651853; 2 more
- Cert1: located in, IDA PMID:19139267
- Suclg2: is active in, IBA | located in, HDA (part of heart) PMID:14651853; HDA (part of liver) PMID:14651853; HDA (part of brain) PMID:14651853; HDA (part of metanephros) PMID:14651853; 3 more
- Mrpl47: located in, HDA PMID:18614015; ISS; IEA; ISO
- Timm8a2 (translocase of inner mitochondrial membrane 8A2): located in, HDA PMID:18614015
- Cox14: is active in, IBA | located in, HDA PMID:18614015; IEA; ISO
- Agps: located in, HDA PMID:18614015
- mt-Nd2: located in, HDA PMID:18614015
- Amacr: is active in, IBA | located in, HDA (part of heart) PMID:14651853; HDA (part of liver) PMID:14651853; HDA (part of brain) PMID:14651853; HDA (part of metanephros) PMID:14651853; 3 more
- Cox7c: is active in, IBA | located in, HDA (part of heart) PMID:14651853; HDA (part of liver) PMID:14651853; HDA (part of brain) PMID:14651853; HDA (part of metanephros) PMID:14651853; 1 more
- mt-Nd1: located in, HDA PMID:18614015
- Coa3: located in, HDA (part of heart) PMID:14651853; HDA (part of liver) PMID:14651853; HDA (part of brain) PMID:14651853; HDA (part of metanephros) PMID:14651853; 2 more
- Cox4i2: located in, HDA (part of liver) PMID:14651853; HDA (part of brain) PMID:14651853; HDA (part of metanephros) PMID:14651853; HDA PMID:18614015
- Dhx36 (DEAH-box helicase 36): located in, NAS PMID:21703541; IEA
- Gimap3: located in, HDA PMID:18614015
- Agpat5: is active in, IBA | located in, HDA PMID:18614015; ISS; IEA; ISO
- Ndufa10: located in, HDA (part of heart) PMID:14651853; HDA (part of liver) PMID:14651853; HDA (part of brain) PMID:14651853; HDA (part of metanephros) PMID:14651853; 2 more
- Pdhx: is active in, IBA | located in, HDA (part of heart) PMID:14651853; HDA (part of liver) PMID:14651853; HDA (part of brain) PMID:14651853; HDA (part of metanephros) PMID:14651853; 3 more
- Pisd: is active in, IBA | located in, HDA PMID:18614015; IEA; ISO
- Bnip3l: located in, HDA (part of liver) PMID:14651853; HDA (part of brain) PMID:14651853; HDA (part of metanephros) PMID:14651853; IDA PMID:23028046; 4 more
- Mtch2: is active in, IBA | located in, HDA PMID:18614015
- Tpp1: located in, HDA (part of heart) PMID:14651853; HDA (part of liver) PMID:14651853; HDA (part of brain) PMID:14651853; HDA (part of metanephros) PMID:14651853
- Cox15: located in, HDA PMID:18614015; IEA; ISO
- Kmo: located in, HDA (part of heart) PMID:14651853; HDA (part of liver) PMID:14651853; HDA (part of brain) PMID:14651853; HDA (part of metanephros) PMID:14651853
- Eci1 (enoyl-Coenzyme A delta isomerase 1): is active in, IBA | located in, TAS PMID:11916962; HDA (part of heart) PMID:14651853; HDA (part of liver) PMID:14651853; HDA (part of brain) PMID:14651853; 4 more
- Acaa2: is active in, IBA | located in, HDA (part of heart) PMID:14651853; HDA (part of liver) PMID:14651853; HDA (part of brain) PMID:14651853; HDA (part of metanephros) PMID:14651853; 4 more
- C1qbp: located in, HDA (part of heart) PMID:14651853; HDA (part of liver) PMID:14651853; HDA (part of brain) PMID:14651853; HDA (part of metanephros) PMID:14651853; 3 more
- Mrps18b: located in, HDA PMID:18614015; IEA; ISO
- Dele1: is active in, IBA | located in, HDA PMID:18614015; ISS; IEA; ISO
- Gsta1: located in, IDA PMID:12020353; IDA PMID:15100242; IEA
- Abhd12: located in, EXP PMID:20657592; IEA
- Mettl9: is active in, IBA; IEA; ISO | located in, ISS; IEA
- Hoga1: is active in, IDA PMID:26428388; IBA | located in, HDA (part of heart) PMID:14651853; HDA (part of liver) PMID:14651853; HDA (part of brain) PMID:14651853; HDA (part of metanephros) PMID:14651853; 3 more
- Krt5: located in, HDA PMID:18614015
- Aldh6a1 (aldehyde dehydrogenase family 6, subfamily A1): is active in, IBA | located in, HDA (part of heart) PMID:14651853; HDA (part of liver) PMID:14651853; HDA (part of brain) PMID:14651853; HDA (part of metanephros) PMID:14651853; 4 more
- Bak1: located in, IDA PMID:12142566; IDA (part of fibroblast) PMID:12847083; IDA PMID:17035996; HDA PMID:18614015; 3 more
- Dus2: located in, HDA PMID:18614015
- Letmd1: is active in, IBA | located in, HDA PMID:18614015; IEA; ISO
- Mrpl11: located in, HDA PMID:18614015; IEA; ISO
- Slc25a2: located in, HDA PMID:18614015; ISO
- Mrps7: located in, HDA (part of liver) PMID:14651853; HDA (part of brain) PMID:14651853; HDA (part of metanephros) PMID:14651853; HDA PMID:18614015; 3 more
- Higd2a: is active in, IDA PMID:32085461; IBA | located in, HDA PMID:18614015; ISO
- Me2: is active in, IBA | located in, HDA (part of liver) PMID:14651853; HDA (part of brain) PMID:14651853; HDA (part of metanephros) PMID:14651853; HDA PMID:18614015; 2 more
- Comtd1: located in, HDA PMID:18614015
- Isca1: is active in, IBA | located in, HDA PMID:18614015; ISS; IEA; ISO
- Ndufab1: is active in, IBA | located in, HDA (part of heart) PMID:14651853; HDA (part of liver) PMID:14651853; HDA (part of brain) PMID:14651853; HDA (part of metanephros) PMID:14651853; 5 more
- Afg3l2: located in, HDA PMID:18614015; IEA; ISO
- Fam162a: is active in, IBA | located in, HDA PMID:18614015; IEA; ISO
- Trit1: is active in, IBA; IEA; ISO | located in, HDA PMID:18614015; ISS; IEA; ISO
- Hddc2: located in, HDA PMID:18614015
- Mtarc1: located in, IDA PMID:20861021; IEA; ISO
- Prkaca: located in, IDA (part of hepatocyte) PMID:12931191; IEA
- Foxred1: located in, HDA PMID:18614015; IEA; ISO
- Ptcd3: is active in, IBA | located in, HDA PMID:18614015; IEA; ISO
- Mims2 (mitochondrial inner membrane scaffold 2): is active in, IDA PMID:39000360 | located in, ISS; ISO
- Tsfm: is active in, IBA | located in, HDA PMID:18614015; IEA; ISO
- Mrps27: is active in, IBA | located in, HDA PMID:18614015; ISS; IEA; ISO
- Lyrm7 (LYR motif containing 7): located in, HDA PMID:18614015; IEA
- Ociad1: located in, HDA PMID:18614015
- Mrpl23: located in, HDA PMID:18614015; ISS; IEA; ISO
- Gstk1: is active in, IBA | located in, IDA PMID:12720545; HDA (part of heart) PMID:14651853; HDA (part of liver) PMID:14651853; HDA (part of brain) PMID:14651853; 4 more
- Sdsl: located in, HDA PMID:18614015
- Ndufaf7: is active in, IBA | located in, HDA PMID:18614015; ISS; IEA; ISO
- Pacrg: located in, HDA PMID:18614015
- Cdk5rap1: is active in, IBA | located in, IDA PMID:25738458; IEA; ISO
- Ppox: located in, HDA (part of liver) PMID:14651853; HDA (part of brain) PMID:14651853; HDA (part of metanephros) PMID:14651853; HDA PMID:18614015
- Trmt10c: is active in, IBA | located in, HDA PMID:18614015; IDA PMID:24703694; IEA; ISO
- Mapk3: located in, TAS PMID:19565474; IEA
- Slc25a11: located in, HDA (part of heart) PMID:14651853; HDA (part of liver) PMID:14651853; HDA (part of brain) PMID:14651853; HDA (part of metanephros) PMID:14651853; 1 more
- Hemk1: is active in, IBA | located in, HDA PMID:18614015; ISS; IEA; ISO
- Them7: located in, HDA (part of heart) PMID:14651853; HDA (part of liver) PMID:14651853; HDA (part of brain) PMID:14651853; HDA (part of metanephros) PMID:14651853; 1 more
- Mrpl21: located in, HDA PMID:18614015; ISS; IEA; ISO
- Cyp11b1: located in, IDA PMID:10224232; HDA PMID:18614015; IEA; ISO
- Plpbp: located in, HDA PMID:18614015
- Dld: is active in, IBA | located in, HDA (part of heart) PMID:14651853; HDA (part of liver) PMID:14651853; HDA (part of brain) PMID:14651853; HDA (part of metanephros) PMID:14651853; 4 more
- Cldn34c5: located in, HDA PMID:18614015
- mt-Co1: is active in, IDA PMID:26644517 | located in, IDA PMID:11940593; IDA PMID:12943672; IDA PMID:15582606; IDA PMID:16103131; 5 more
- Aldoc: located in, HDA (part of heart) PMID:14651853; HDA (part of liver) PMID:14651853; HDA (part of brain) PMID:14651853; HDA (part of metanephros) PMID:14651853
- Tmem70: located in, HDA PMID:18614015; IEA; ISO
- Parp1: located in, ISO PMID:25378300
- Ide: is active in, IBA | located in, HDA PMID:18614015; ISO
- Fkbp8: located in, HDA PMID:18614015; IEA; ISO
- Aldh2 (aldehyde dehydrogenase 2, mitochondrial): is active in, IBA; ISO; IEA | located in, HDA (part of heart) PMID:14651853; HDA (part of liver) PMID:14651853; HDA (part of brain) PMID:14651853; HDA (part of metanephros) PMID:14651853; 2 more
- Eif2s1: is active in, ISS; IEA; ISO | located in, ISS; IEA
- Triap1: is active in, IBA | located in, HDA PMID:18614015; ISS; IEA; ISO
- Cibar1: located in, IDA PMID:30404948; ISO
- Ndufb9: located in, HDA (part of heart) PMID:14651853; HDA (part of liver) PMID:14651853; HDA (part of brain) PMID:14651853; HDA (part of metanephros) PMID:14651853; 3 more
- Bcl2: located in, IDA PMID:12420306; HDA (part of liver) PMID:14651853; HDA (part of brain) PMID:14651853; HDA (part of metanephros) PMID:14651853; 7 more
- Sdhaf2: is active in, IBA | located in, HDA PMID:18614015; IEA; ISS; ISO
- Cmpk2: is active in, IBA | located in, EXP PMID:36443312; ISS; IEA; ISO; 1 more
- Mrm1: is active in, IBA | located in, HDA PMID:18614015; IEA; ISO
- Pla2g6: is active in, IBA; IEA; ISO | located in, EXP PMID:24648512; IEA
- Acyp2: located in, HDA PMID:18614015
- Aass: located in, TAS PMID:10567240; ISS; IEA; ISO
- Oxct1: is active in, IBA | located in, HDA (part of heart) PMID:14651853; HDA (part of liver) PMID:14651853; HDA (part of brain) PMID:14651853; HDA (part of metanephros) PMID:14651853; 3 more
- Ap2m1: located in, HDA (part of heart) PMID:14651853; HDA (part of liver) PMID:14651853; HDA (part of brain) PMID:14651853; HDA (part of metanephros) PMID:14651853
- Prickle3: is active in, IBA | located in, IDA PMID:32516135; IEA; ISO
- Nme1: is active in, IBA | located in, HDA PMID:18614015
- Mrpl51: located in, HDA PMID:18614015; ISS; IEA; ISO
- Dnajc30: located in, HDA PMID:18614015
- Etfdh: located in, HDA (part of heart) PMID:14651853; HDA (part of liver) PMID:14651853; HDA (part of brain) PMID:14651853; HDA (part of metanephros) PMID:14651853; 4 more
- Rab11b: located in, HDA PMID:18614015
- Txn2: is active in, IBA; IEA; ISO | located in, HDA (part of heart) PMID:14651853; HDA (part of liver) PMID:14651853; HDA (part of brain) PMID:14651853; HDA (part of metanephros) PMID:14651853; 4 more
- Septin4: located in, EXP PMID:12581152; HDA PMID:18614015; IEA; ISO
- Echs1: is active in, IBA | located in, HDA (part of heart) PMID:14651853; HDA (part of liver) PMID:14651853; HDA (part of brain) PMID:14651853; HDA (part of metanephros) PMID:14651853; 3 more
- Nt5m: located in, HDA (part of heart) PMID:14651853; HDA (part of liver) PMID:14651853; HDA (part of brain) PMID:14651853; HDA (part of metanephros) PMID:14651853; 3 more
- Cnp: is active in, ISS; ISO | located in, ISS; IEA; ISO
- Pmpcb: located in, HDA (part of liver) PMID:14651853; HDA (part of brain) PMID:14651853; HDA (part of metanephros) PMID:14651853; HDA PMID:18614015; 2 more
- Afg2a: located in, EXP PMID:10734318; IEA
- Rab11fip5: is active in, IBA | located in, HDA PMID:18614015
- mt-Tv: located in, TAS PMID:7332926
- Keg1: is active in, IBA | located in, HDA (part of heart) PMID:14651853; HDA (part of liver) PMID:14651853; HDA (part of brain) PMID:14651853; HDA (part of metanephros) PMID:14651853; 3 more
- Tap1: located in, HDA PMID:18614015
- Slc25a43: is active in, IBA | located in, HDA PMID:18614015; IEA
- Timm17b: located in, HDA PMID:18614015
- Lyrm4: is active in, IBA | located in, HDA PMID:18614015; NAS PMID:27519411; IEA; ISS; 1 more
- Rpl34: located in, HDA PMID:18614015
- Atp5mc2: located in, HDA PMID:18614015
- Ubb: located in, IEA; ISO PMID:17571083
- Ank2: located in, EXP PMID:27718357; IEA
- Ndufb4: located in, HDA PMID:18614015; IEA; ISO
- Nif3l1: is active in, IBA | located in, HDA PMID:18614015
- Azin2: located in, IDA PMID:16916800
- Pptc7: is active in, IBA | located in, HDA PMID:18614015
- Mrpl49: located in, HDA (part of heart) PMID:14651853; HDA (part of liver) PMID:14651853; HDA (part of brain) PMID:14651853; HDA (part of metanephros) PMID:14651853; 4 more
- Mthfd1l: is active in, IBA | located in, HDA PMID:18614015; IDA (part of embryo) PMID:19948730; IEA; ISO; 1 more
- Emc2: located in, HDA PMID:18614015
- Akap10: is active in, IBA | located in, IDA PMID:11248059; HDA (part of heart) PMID:14651853; HDA (part of liver) PMID:14651853; HDA (part of brain) PMID:14651853; 3 more
- Ftmt: is active in, IBA | located in, TAS PMID:11323407; HDA (part of liver) PMID:14651853; HDA (part of brain) PMID:14651853; HDA (part of metanephros) PMID:14651853; 4 more
- Cyba: located in, HDA (part of liver) PMID:14651853; HDA (part of brain) PMID:14651853; HDA (part of metanephros) PMID:14651853
- Mrps28: located in, HDA PMID:18614015; ISS; IEA; ISO
- Timm10b: located in, HDA (part of heart) PMID:14651853; HDA (part of liver) PMID:14651853; HDA (part of brain) PMID:14651853; HDA (part of metanephros) PMID:14651853; 1 more
- Mrps26: located in, HDA PMID:18614015; ISS; IEA; ISO
- Tspo: located in, HDA (part of liver) PMID:14651853; HDA (part of brain) PMID:14651853; HDA (part of metanephros) PMID:14651853; HDA PMID:18614015; 3 more
- Opa3: is active in, IBA | located in, HDA PMID:18614015; IDA (part of fibroblast) PMID:21613372; IEA; ISO
- Dmac2l: located in, HDA (part of liver) PMID:14651853; HDA (part of brain) PMID:14651853; HDA (part of metanephros) PMID:14651853; HDA PMID:18614015; 2 more
- Crat: located in, HDA (part of heart) PMID:14651853; HDA (part of liver) PMID:14651853; HDA (part of brain) PMID:14651853; HDA (part of metanephros) PMID:14651853; 3 more
- Etfrf1: is active in, IBA | located in, HDA PMID:18614015; IEA; ISS; ISO
- Bbox1: located in, HDA PMID:18614015
- Coq8a: located in, HDA PMID:18614015; IEA; ISO
- Slc25a34: located in, HDA PMID:18614015
- Pxmp2: located in, HDA PMID:18614015
- Apoo: located in, IDA PMID:24743151; ISO; IEA
- Abat: is active in, IBA | located in, HDA (part of heart) PMID:14651853; HDA (part of liver) PMID:14651853; HDA (part of brain) PMID:14651853; HDA (part of metanephros) PMID:14651853; 4 more
- Mterf2: located in, HDA PMID:18614015; IEA; ISO
- Tst: is active in, IBA | located in, HDA (part of heart) PMID:14651853; HDA (part of liver) PMID:14651853; HDA (part of brain) PMID:14651853; HDA (part of metanephros) PMID:14651853; 3 more
- Kat8: is active in, IDA PMID:37813994 | located in, IDA PMID:27768893; IEA; ISO
- Atp5mk: located in, HDA (part of liver) PMID:14651853; HDA (part of brain) PMID:14651853; HDA (part of metanephros) PMID:14651853; IDA PMID:14651853; 3 more
- Mfsd8: is active in, IMP PMID:35087090
- Mrps31: located in, HDA (part of heart) PMID:14651853; HDA (part of liver) PMID:14651853; HDA (part of brain) PMID:14651853; HDA (part of metanephros) PMID:14651853; 5 more
- Ucp1: located in, IDA PMID:11940593; HDA (part of liver) PMID:14651853; HDA (part of brain) PMID:14651853; HDA (part of metanephros) PMID:14651853; 6 more
- Mtrf1: is active in, IBA; IEA; ISO | located in, HDA (part of liver) PMID:14651853; HDA (part of brain) PMID:14651853; HDA (part of metanephros) PMID:14651853; HDA PMID:18614015; 2 more
- Sars2: is active in, IBA | located in, IDA PMID:15081407; IEA; ISS PMID:10764807
- Ndufa7: located in, HDA (part of heart) PMID:14651853; HDA (part of liver) PMID:14651853; HDA (part of brain) PMID:14651853; HDA (part of metanephros) PMID:14651853; 1 more
- Aldh1l2: is active in, IBA | located in, HDA PMID:18614015; IEA; ISO
- Isca2: is active in, IBA | located in, HDA PMID:18614015; ISS; IEA; ISO
- Atp5f1d (ATP synthase F1 subunit delta): located in, HDA PMID:18614015; IEA; ISO
- Trp53: located in, IDA (existence overlaps intrinsic apoptotic signaling pathway) PMID:12667443; ISS; IEA; ISO; 1 more
- Rars1: located in, HDA PMID:18614015
- Timm50: is active in, IEA; ISO | located in, HDA PMID:18614015; ISO
- Oxa1l: located in, HDA (part of heart) PMID:14651853; HDA (part of liver) PMID:14651853; HDA (part of brain) PMID:14651853; HDA (part of metanephros) PMID:14651853; 3 more
- Mtcp1: located in, HDA (part of liver) PMID:14651853; HDA (part of brain) PMID:14651853; HDA (part of metanephros) PMID:14651853; HDA PMID:18614015
- Tmem143: is active in, IBA | located in, HDA PMID:18614015; ISO
- Ndufv3: located in, HDA (part of heart) PMID:14651853; HDA (part of liver) PMID:14651853; HDA (part of brain) PMID:14651853; HDA (part of metanephros) PMID:14651853; 3 more
- Vdac1: located in, HDA (part of heart) PMID:14651853; HDA (part of liver) PMID:14651853; HDA (part of brain) PMID:14651853; HDA (part of metanephros) PMID:14651853; 8 more
- Coq7: is active in, ISO | located in, HDA (part of liver) PMID:14651853; HDA (part of brain) PMID:14651853; HDA (part of metanephros) PMID:14651853; HDA PMID:18614015; 1 more
- Mrps6: located in, HDA (part of liver) PMID:14651853; HDA (part of brain) PMID:14651853; HDA (part of metanephros) PMID:14651853; HDA PMID:18614015; 3 more
- Arg2: is active in, IBA | located in, HDA (part of liver) PMID:14651853; HDA (part of brain) PMID:14651853; HDA (part of metanephros) PMID:14651853; HDA PMID:18614015; 4 more
- Slirp: located in, HDA PMID:18614015; IDA PMID:22045337; IDA PMID:23976951; IEA; 1 more
- Diablo: is active in, IBA | located in, IDA PMID:14623868; HDA (part of liver) PMID:14651853; HDA (part of brain) PMID:14651853; HDA (part of metanephros) PMID:14651853; 7 more
- Mcl1: located in, IDA (part of primary neuron (sensu Teleostei); part of brain) PMID:23858059; IDA (part of olfactory receptor cell; part of olfactory epithelium) PMID:23926254; IDA PMID:19919825; IEA; 2 more
- Dcaf5: located in, HDA PMID:18614015
- Cdk1: located in, EXP PMID:17942597; IEA
- Mrpl22: located in, HDA PMID:18614015; ISS; IEA; ISO
- Grpel2 (GrpE-like 2, mitochondrial): located in, HDA (part of liver) PMID:14651853; HDA (part of brain) PMID:14651853; HDA (part of metanephros) PMID:14651853; HDA PMID:18614015; 2 more
